microRNA set: MHC class II biosynthetic process (GO:0045342)
Species: Homo sapiens
Database: miEAA, GO Annotations indirect mature

microRNAs (18):
hsa-miR-6130, hsa-miR-4446-5p, hsa-miR-6873-5p, hsa-miR-1199-3p, hsa-miR-6760-5p, hsa-miR-5006-3p, hsa-miR-6127, hsa-miR-339-5p, hsa-miR-6129, hsa-miR-6133, hsa-miR-1233-5p, hsa-miR-6778-5p, hsa-miR-196a-3p, hsa-miR-4755-5p, hsa-miR-6853-5p, hsa-miR-1908-3p, hsa-miR-182-5p, hsa-miR-4510
